guanine phosphoribosyltransferase activity (GO:0052657)
Homo sapiens, miEAA, GO Annotations indirect mature

microRNAs (50):
hsa-miR-103a-3p, hsa-miR-107, hsa-miR-130a-3p, hsa-miR-130b-3p, hsa-miR-193b-3p, hsa-miR-19a-3p, hsa-miR-19b-3p, hsa-miR-301a-3p, hsa-miR-301b-3p, hsa-miR-30c-5p, hsa-miR-34a-5p, hsa-miR-3666, hsa-miR-4263, hsa-miR-4282, hsa-miR-4295, hsa-miR-4509, hsa-miR-454-3p, hsa-miR-4671-3p, hsa-miR-4744, hsa-miR-4799-5p, hsa-miR-548a-5p, hsa-miR-548ab, hsa-miR-548ad-5p, hsa-miR-548ae-5p, hsa-miR-548ak,
hsa-miR-548am-5p, hsa-miR-548ap-5p, hsa-miR-548aq-5p, hsa-miR-548ar-5p, hsa-miR-548as-5p, hsa-miR-548au-5p, hsa-miR-548av-5p, hsa-miR-548ay-5p, hsa-miR-548b-5p, hsa-miR-548bb-5p, hsa-miR-548c-5p, hsa-miR-548d-5p, hsa-miR-548h-5p, hsa-miR-548i, hsa-miR-548j-5p, hsa-miR-548k, hsa-miR-548l, hsa-miR-548o-5p, hsa-miR-548w, hsa-miR-548y, hsa-miR-559, hsa-miR-576-5p, hsa-miR-577, hsa-miR-651-5p, hsa-miR-8054
